Organism: Pseudomonas putida KT2440
Source: iModulonDB, dataset precise321
Method: independent component analysis of an RNA expression compendium
Expression variance explained: 0.06%

Member genes:
- PP_5437: protein of unknown function

iModulon: Noise-3 iModulon
Function: Noise, PP_5437 hypothetical protein, 183 bp
Category: Uncharacterized
